# Zinc fingers MYST C2HC-type

Organism: Homo sapiens
Source: HGNC gene groups

This C2HC zinc finger domain is found in the MYST family of histone acetyltransferases. References: PMID:11258702.

Members (5):
KAT5 KAT6A KAT6B KAT7 KAT8

Identifier: HGNC group 3404
Parent terms: subgroup of Zinc fingers C2HC-type
